Set: T Cell Liver Human
Species: Homo sapiens
Database: Enrichr library CellMarker 2024
Set type: marker genes of a cell type
Resource: http://bio-bigdata.hrbmu.edu.cn/CellMarker/

Genes (19):
- CD3E (CD3 epsilon subunit of T-cell receptor complex)
- IL2RA (interleukin 2 receptor subunit alpha)
- CD2 (CD2 molecule)
- CD8A (CD8 subunit alpha)
- CD4 (CD4 molecule)
- CD58 (CD58 molecule)
- CD3D (CD3 delta subunit of T-cell receptor complex)
- CD27 (CD27 molecule)
- CD28 (CD28 molecule)
- PDCD1 (programmed cell death 1)
- HLA-E (major histocompatibility complex, class I, E)
- PTPRC (protein tyrosine phosphatase receptor type C)
- MYC (MYC proto-oncogene, bHLH transcription factor)
- ENTPD1 (ectonucleoside triphosphate diphosphohydrolase 1)
- CD244 (CD244 molecule)
- CD69 (CD69 molecule)
- TRAT1 (T cell receptor associated transmembrane adaptor 1)
- CD7 (CD7 molecule)
- NCAM1 (neural cell adhesion molecule 1)
